Organism: Rattus norvegicus
Source: Rat Genome Database disease ontology annotations
Evidence codes: HEP high-throughput expression pattern; IDA direct assay; IEP expression pattern; IMP mutant phenotype; ISO sequence orthology; ISS sequence or structural similarity

Genes annotated directly (467):
- Mrtfa: IEP PMID:27387387
- Gapdhs: ISO from CTD PMID:17192785 | onset, ISO PMID:15507493
- Snrnp70: ISO PMID:24023061
- Atr: ISO PMID:23861893
- Stox1: severity, ISO PMID:20110611
- Hsd3b2: ISO PMID:18180323
- Cdk7: ISO PMID:11124424
- Abca1: ISO PMID:15024730
- Ntn1: treatment, ISO PMID:30066400
- Ppp3r1: ISO PMID:21223993 | disease progression, ISO PMID:23727081
- Ntrk1: ISO PMID:18780967 | disease progression, ISO PMID:21397006
- Ldlr: ISO PMID:15585340; ISO PMID:15689450; ISO PMID:17239995; 1 more
- Csnk1a1: ISO PMID:10514399
- Spred2: ISO from CTD PMID:33589840
- Mmp9: ISO PMID:17697439
- Vim: ISO PMID:19728994
- Drd1: ISO PMID:17182012
- Drd4: ISO PMID:17182012
- Adam17: IEP PMID:24792732 | onset, ISO PMID:29988083
- Hspb1 (heat shock protein family B (small) member 1): IEP PMID:25772164
- Ndufa2: ISO PMID:28474567
- Bcl2: IEP PMID:16265626; IEP PMID:17639989; ISO from CTD PMID:18077176; 1 more | treatment, IDA PMID:26897372; IEP PMID:21585051; IEP PMID:29587274; 1 more
- Bin1 (bridging integrator 1): ISO from CTD PMID:21460841
- Slc1a2: treatment, IEP PMID:38078339
- Ccl5 (C-C motif chemokine ligand 5): ISO PMID:18440671
- Tpp1: ISO from CTD PMID:10320038
- Fas: ISO PMID:11129341; ISO PMID:12742739
- Lipc: ISO PMID:17175070
- Il6: treatment, IDA PMID:27088818
- Ep300: ISO PMID:23585551
- Csnk1e: ISO PMID:10514399
- Pde2a: treatment, ISO PMID:22771768
- Amfr: ISO from CTD PMID:22313999
- Apoa1: resistance, ISO PMID:19863188; ISO PMID:20847045
- Picalm: ISO from CTD PMID:19734902
- Plcg1: ISO PMID:8534418
- Pon2: ISO PMID:11803456; ISO PMID:16319130
- Ngfr: ISO PMID:10683291; ISO PMID:18780967; ISO PMID:19334058; 2 more | treatment, IEP PMID:19070649; ISO PMID:23545424
- Adamts1 (ADAM metallopeptidase with thrombospondin type 1 motif, 1): ISO from CTD PMID:30820047
- Igfbp3: ISO PMID:23473966; ISO PMID:24964199 | treatment, ISO PMID:10399774
- C2: ISO PMID:22300950
- Apod: ISO PMID:9751198
- Barhl1: ISO PMID:28956815
- Lpl: ISO PMID:10206232; ISO PMID:15331147; ISO PMID:16013913; 1 more | severity, ISO PMID:16965549
- Mapk14: IEP PMID:20529587 | treatment, ISO PMID:17784957
- Ncf2: ISO PMID:10873554
- Mt1a: ISO PMID:22766972
- Esr2: ISO PMID:15082146; ISO PMID:15916731 | susceptibility, ISO PMID:15944651; ISO PMID:17132983
- Slc2a3: ISO PMID:8179300
- Epha4: ISO PMID:19542617
- Pebp1: ISO PMID:15941609; ISO PMID:7770119 | onset, ISO PMID:10210891; ISO PMID:11853019
- Ppargc1a: IDA PMID:22510382; ISO PMID:22540007 | disease progression, ISO PMID:19273754
- Casp8: ISO PMID:12633148; ISO PMID:16772874 | treatment, IEP PMID:29642617
- Gsto2: onset, ISO PMID:14570706
- S100b: IEP PMID:20953641; ISO PMID:21080947 | severity, ISO PMID:19705461; ISO PMID:20105309
- Crh (corticotropin releasing hormone): ISO from CTD PMID:7477348; ISO PMID:7477348
- Slc2a1: ISO PMID:8179300
- Mfn2: IEP PMID:28302704; ISO PMID:19605646
- Ppp1r9b: ISO PMID:23764848 | severity, ISO PMID:23764848
- Igf1: ISO from CTD PMID:15750215; ISO PMID:23740209; ISO PMID:24301648 | onset, ISO PMID:24054991; ISO PMID:24301648 | susceptibility, ISO PMID:23089282 | treatment, ISO PMID:10399774
- Irs1: IEP PMID:22527777; ISO PMID:22476196; ISO PMID:22476197 | severity, ISO PMID:18479783; ISO PMID:24589556 | treatment, ISO PMID:23011726; ISO PMID:23660953
- Eno1: ISO PMID:17387692; ISO from CTD PMID:19374891
- Agt: ISO PMID:21297254
- Alox15: ISO PMID:15111312; ISO PMID:20570249
- Pik3cg: ISO PMID:20025958
- Plcd1: ISO PMID:8534418
- Lrp1: ISO PMID:19150622; ISO PMID:9635959; ISS from MouseDO | treatment, IEP PMID:29115637
- Ndufs3: onset, ISO PMID:28242297
- Ambra1: ISO PMID:23910655
- Abl1: ISO PMID:19700222
- Apoe: IEP PMID:22020632; ISO from ClinVar PMID:10213549; ISO from GAD PMID:15118671; 2 more | susceptibility, ISO PMID:10027549; ISO PMID:20574532 | treatment, IEP PMID:20088507
- Il33: ISS from MouseDO
- Prkn: ISO PMID:19716418 | treatment, ISO PMID:24105468
- Atf2: ISO PMID:15878807; ISO PMID:9138733
- Shc1: ISO PMID:15837797
- Glud1: ISO PMID:16298240; ISO PMID:16341942
- Fadd: ISO PMID:16085017
- Calm1: ISO from CTD PMID:11470324; ISO PMID:11470324
- Pilra: ISO from CTD PMID:33589840
- Ece1: ISO PMID:15340356
- Vcp: ISO from ClinVar PMID:30279455
- Pcmt1: ISO PMID:8736634
- Cyp19a1 (cytochrome P450, family 19, subfamily a, polypeptide 1): ISO PMID:16882736; ISO PMID:18180323
- Ephx1: ISO PMID:16630050
- Ghrh: treatment, ISO PMID:23211425
- Ctss: ISO PMID:7717452
- Klc1: susceptibility, ISO PMID:15364413; ISO PMID:19911314
- Iqck: ISO from CTD PMID:30820047
- Adra1a: susceptibility, ISO PMID:114750
- Capn2: ISO PMID:9654354
- Casp3 (caspase 3): ISO PMID:10319819; ISO PMID:12633148; ISO from CTD PMID:18077176 | treatment, IEP PMID:29587274; IEP PMID:29642617; IEP PMID:29777699
- Ager: IEP PMID:23396166; ISO PMID:22415896; ISO PMID:22745485; 2 more | treatment, IDA PMID:23396166; ISO PMID:21593432
- Ngb: treatment, IEP PMID:23428737
- Fabp3: ISO PMID:15068254
- Psen1: ISO from ClinVar PMID:10075646; ISO from CTD PMID:15622541; ISO PMID:29641600; 2 more
- Dync1h1 (dynein cytoplasmic 1 heavy chain 1): ISO PMID:9402150
- Ntrk2: ISO PMID:18780967; ISO PMID:21900882 | treatment, IEP PMID:24877042; IEP PMID:33352241
- Nck2: ISO from CTD PMID:33589840
- Capn1: ISO PMID:11231011 | onset, ISO PMID:8622780
- Akap5: ISO PMID:10460255
- Ins1: IEP PMID:17448147
- Slc8a2: ISO PMID:21382638
- Gsr: ISO PMID:10096042; ISO PMID:17721818 | treatment, IEP PMID:19374888; ISO PMID:21376020
- Tf: ISO from CTD PMID:15060098; ISO from ClinVar PMID:25741868
- Mapk3: treatment, ISO PMID:28079060
- Nefm: ISO PMID:17687114
- Aplp2: IDA PMID:8086458
- Dpysl2: ISO from CTD PMID:19374891
- mt-Nd4: ISO PMID:10447460
- Mthfr: ISO from CTD PMID:17192785
- Aph1b: ISO from CTD PMID:33589840
- Ndufa6: ISO PMID:26943237
- Cyp2d4: ISO from CTD PMID:7574463
- Npy: ISO from CTD PMID:11709213; ISO PMID:8592643 | treatment, IEP PMID:22266216
- Mapk1: onset, ISO PMID:24334724 | treatment, ISO PMID:28079060
- Cst3: ISO PMID:15907478; ISO from CTD PMID:17192785 | susceptibility, ISO PMID:18824671
- Tpi1: ISO from CTD PMID:19374891
- Tdo2: treatment, ISO PMID:27190010
- Ms4a4a: ISO from CTD PMID:21460841
- Baiap2: ISO PMID:23537733
- Rcan1: ISO PMID:11483593
- Csnk1d: ISO PMID:10514399 | severity, ISO PMID:10814741
- Acadvl: ISO PMID:25260493
- Pin1: ISS from MouseDO
- Adam2: ISO PMID:10686596
- Ccr5: IMP PMID:15979806; ISO PMID:9665462
- Ephb2: ameliorates, ISO PMID:21113149
- Gucy1b1: ISO PMID:15571982
- Nrgn: ISO PMID:9329454
- Gstk1: HEP PMID:28495476
- Mir708: ISO from CTD PMID:25992776
- C1qb: ISO PMID:1362796
- Napb: ISO PMID:11244216
- Hba-a1: IEP PMID:21428213
- Cass4: ISO from CTD PMID:30320580
- Ddr1: treatment, ISO PMID:28863860
- Mir146a: ISO from CTD PMID:22099153
- Snap91: ISO PMID:20847448
- Apoa4: ISO PMID:16013913; ISO PMID:21356380; ISO PMID:9272683
- Hspd1: IDA PMID:15802185; ISO PMID:22753410
- Apc (APC regulator of WNT signaling pathway): ISO PMID:11547943
- Fxyd6: ISO PMID:19760337
- Casp12: treatment, IEP PMID:29126976
- Tlr4: ISO PMID:16157451
- Pdgfb: ISO PMID:22279551
- Gstm5: ISO PMID:18423940
- Maoa: ISO PMID:1627256
- Mir100: ISO from CTD PMID:25992776
- Dnm1l: ISO PMID:19605646
- Ercc2: ISO PMID:9714461
- Casp2: ISO PMID:12633148
- Hadha: ISO PMID:25260493
- Mir132: ISO PMID:23585551
- Ace: IMP PMID:19080340; ISO from CTD PMID:10643899; ISO from GAD PMID:15118671
- Tardbp: ISO PMID:21070634; ISO PMID:21376022
- Vldlr: ISO PMID:7550352
- Foxo3: ISO PMID:23153928; ISO PMID:23585551; ISO PMID:23661003; 1 more
- Pyy: ISO from CTD PMID:11709213
- Grin2a (glutamate ionotropic receptor NMDA type subunit 2A): ISO PMID:24156266
- Fis1: ISO PMID:19605646
- Mir296: ISO from CTD PMID:25992776
- Spint1 (serine peptidase inhibitor, Kunitz type 1): ISO PMID:9743567
- Gdnf: ISO PMID:22081608 | treatment, ISO PMID:30776009
- Slc8a1 (solute carrier family 8 member A1): ISO PMID:21382638
- Igf2: IEP PMID:16627931; ISO from CTD PMID:15750215; ISO PMID:24685003; 1 more | treatment, ISO PMID:21040071
- Gnas: ISO PMID:8012802
- Cnp (2',3'-cyclic nucleotide 3' phosphodiesterase): ISO PMID:21918687
- Tph1: ISO PMID:15182943
- Pon3 (paraoxonase 3): ISO PMID:16319130
- Dnm1: IEP PMID:20847448; ISO PMID:20847448
- Pparg: ISO from CTD PMID:15993441 | susceptibility, ISO PMID:17440948
- Phactr2: ISO PMID:20590401
- Drd5: ISO PMID:17182012
- Mbl2: ISO PMID:9631454 | susceptibility, ISO PMID:23348713
- Pak1: ISO PMID:18347024
- Tsc2: ISO PMID:16341938
- Epor: ISO PMID:17483696
- Ireb2: ISO PMID:16914832
- Hif1a (hypoxia inducible factor 1 subunit alpha): ISO PMID:16627934; ISO PMID:21904637
- Sirt1: ISO PMID:17581637 | treatment, ISO PMID:16751189
- Pik3r1: onset, ISO PMID:12185156
- Casp9: ISO PMID:12633148 | treatment, IEP PMID:29777699
- Hras: ISO PMID:10661494
- Egf: ISO PMID:21875409
- Gapdh (glyceraldehyde-3-phosphate dehydrogenase): IDA PMID:17324518; ISO PMID:17324518; ISO PMID:17387692; 2 more | onset, ISO PMID:15507493 | susceptibility, ISO PMID:20864222
- Ptgs1: IMP PMID:21701788; ISO PMID:10560656; ISO PMID:20157512
- Ndufb8: ISO PMID:14570706
- Eif2ak2 (eukaryotic translation initiation factor 2-alpha kinase 2): ISO PMID:15567511; ISO PMID:24315369
- Dlst: susceptibility, ISO PMID:10227647
- Atp5mg (ATP synthase membrane subunit G): ISO PMID:28474567
- Slc2a4 (solute carrier family 2 member 4): ISO from CTD PMID:24055495
- Snca: ISO PMID:11572944; ISO PMID:18577885
- Il6r: ISO PMID:12664314; ISO PMID:20197062
- Mapk9: ISO PMID:11208906
- Pnmt: onset, ISO PMID:11378842
- Il7: ISO PMID:22571981
- Cdk5: ISO PMID:15917097 | treatment, IEP PMID:28269780; ISO PMID:28085018
- Hadhb: ISO PMID:11430884
- Adam10: IEP PMID:23296102; IEP PMID:24792732; ISO from CTD PMID:30820047
- Chat: IEP PMID:16834974; ISO PMID:12401548
- Snrpa: ISO PMID:24023061
- Kcnc1 (potassium voltage-gated channel subfamily C member 1): ISO PMID:21912965
- Hspa1a (heat shock protein family A (Hsp70) member 1A): ISO PMID:15832029 | disease progression, ISO PMID:12967056
- Igfbp2 (insulin-like growth factor binding protein 2): ISO PMID:18479783
- Tbp: ISO PMID:15193429
- Eef2k: ISO PMID:16098202
- Trem2: ISO from CTD PMID:24663666
- Igf2r: ISO from CTD PMID:15750215
- Bcl2l1 (Bcl2-like 1): ISO PMID:9507158
- Ntf3 (neurotrophin 3): ISO PMID:9502217
- Cftr: ISO PMID:14757935
- Mt2: IEP PMID:16914836; ISO PMID:22766972
- Akt1: ISO PMID:18023354
- Nefl: ISO PMID:29368621; ISO PMID:29391125
- Aqp4: ISO PMID:21107133
- Pgrmc1: ISO from CTD PMID:25390692
- Cdk5r1: ISO PMID:19154537; ISO PMID:24725413; ISO PMID:28578378
- Mre11: ISO PMID:15337312
- Plcb1: ISO PMID:8534418; ISS from MouseDO
- Dhcr24: ISO from CTD PMID:23042211
- Ccng1 (cyclin G1): ISO PMID:12214116
- Calml5: ISO PMID:11470324
- Ache: ISO PMID:16581404; ISO from CTD PMID:22944069
- Hspa1b: ISO PMID:15832029 | disease progression, ISO PMID:12967056
- App: IDA PMID:30066400; IEP PMID:29174383; ISO from ClinVar PMID:10097173; 8 more | susceptibility, ISO PMID:16369530 | treatment, IEP PMID:29568075; IEP PMID:38078339
- Slc30a4: ISO from CTD PMID:16580781
- Gcg: ISO PMID:23035082
- Ccr1: severity, ISO PMID:14595653
- Hspa9: ISO PMID:17050040
- Bace2 (beta-secretase 2): ISO PMID:22074738 | susceptibility, ISO PMID:16023140
- Cd36: ISO PMID:16563568
- Hmox1: ISO from CTD PMID:11144356; ISO PMID:7778849
- Cd2ap: ISO from CTD PMID:21460840
- Il1b: IDA PMID:22963993; ISO from CTD PMID:18675847; ISO PMID:18830724; 2 more | onset, ISO PMID:16600299 | treatment, IEP PMID:23378761; ISO PMID:24874542; ISO PMID:29447949
- Nog: ISO PMID:19463786
- Adrb3 (adrenoceptor beta 3): ISO PMID:17440948
- Gsk3b: IDA PMID:22982863; ISO PMID:11226152; ISO from CTD PMID:17409235; 2 more | treatment, IDA PMID:27893738; IDA PMID:29257340; ISO PMID:22048123; 1 more
- Reg1a: ISO PMID:2394826
- Eef1a2: ISO PMID:8750861
- Tnf: ISO from ClinVar; ISO PMID:12962917; ISO PMID:16908746; 3 more | onset, ISO PMID:16516271 | susceptibility, ISO PMID:18992723
- Elk1: ISO PMID:20126313
- Hnrnpa1: ISO PMID:22628224
- Insr: IEP PMID:16627931; ISO PMID:18479783; ISO from CTD PMID:24055495 | treatment, ISO PMID:23011726
- Epo: treatment, ISO PMID:22004348; ISO PMID:23813967
- Nos3: ISO from CTD PMID:10514107; ISO PMID:12384247; ISO PMID:17413318; 1 more | onset, ISO PMID:10514107
- Hsd17b10: ISO PMID:11869808; ISO PMID:9338779 | treatment, ISO PMID:21307267
- Chrnb2: ISO from CTD PMID:17192785
- E2f1: ISO PMID:11939591
- Pck1: ISO PMID:17440948 | disease progression, ISO PMID:20574532
- Atm: disease progression, ISO PMID:23861893
- Map2: IDA PMID:22083255
- Hsd3b1: ISO PMID:18180323
- Opa1: ISO PMID:19605646
- Tspan14: ISO from CTD PMID:33589840
- Il2: ISO PMID:8915041 | severity, ISO PMID:8586980
- Ptger4: ISO PMID:22044482
- Lrp8: ISO PMID:12399018
- Nae1: ISO PMID:14557245
- Nrp1: ISO PMID:34745215 | severity, ISO PMID:34745215
- Sncg: ISO PMID:18577885
- mt-Nd2: ISO PMID:1370613
- Crebbp: treatment, ISO PMID:17760871; ISO PMID:21149712
- Wt1: ISO PMID:12914969
- Casp7: ISO PMID:12633148; ISO PMID:26621834
- Sncb: ISO PMID:11578596
- Abcc1: ISO PMID:25991605
- Mdm4: disease progression, ISO PMID:23861893
- Bmp4: ISO PMID:19463786
- Hmgcr: ISO PMID:17724290
- Mir375: ISO from CTD PMID:25992776
- Ptpn5: ISO PMID:16237174; ISO PMID:20427654 | severity, ISO PMID:20956308
- Nbn: ISO PMID:15337312
- Ptk2b: ISO from CTD PMID:33589840
- Atp6v0e1: ISO PMID:23211594
- L1cam: ISO PMID:16298234
- Thbd: ISO PMID:15760641
- Il1a (interleukin 1 alpha): ISO PMID:9775393 | disease progression, ISO PMID:11402127 | susceptibility, ISO PMID:10716257
- Abca7: ISO from CTD PMID:21460840; ISO from ClinVar PMID:25741868
- Ide: ISO PMID:12634421; ISO from CTD PMID:17192785; ISO PMID:26963025; 1 more | treatment, IDA PMID:28553348; IEP PMID:28157092; IEP PMID:28447730; 2 more
- Atp7a: IEP PMID:20027333
- Grn: ISO from ClinVar PMID:16199547; ISO PMID:18565828; ISO PMID:19016491; 1 more | onset, ISO PMID:20142525 | severity, ISO PMID:19557827
- Atp5f1a: ISO from CTD PMID:19374891 | onset, ISO PMID:19374891 | treatment, IEP PMID:25561935
- Agtr1a: ISO PMID:8666063 | treatment, ISO PMID:21929736
- Plcg2: ISO from CTD PMID:28714976
- Eif2s1: ISO PMID:16691116; ISO from CTD PMID:17406652; ISO PMID:24315369 | severity, ISO PMID:16954686
- Gstm3 (glutathione S-transferase mu 3): ISO PMID:15621212
- Parp1 (poly (ADP-ribose) polymerase 1): ISO PMID:21616968; ISO PMID:22051244 | susceptibility, ISO PMID:17290104; ISO PMID:20486200
- Chrna7: ISO PMID:15465084; ISO from CTD PMID:18071042
- Icam1: ISO PMID:12498973
- Tap2: susceptibility, ISO PMID:16595160
- Serpinf1: IDA PMID:17073149; ISO PMID:28320113
- Bcan: ISO PMID:20180882
- Uchl1: ISO PMID:14722078
- Irs2: ISO PMID:19487308; ISO PMID:24887203 | severity, ISO PMID:18479783
- Xrn1: susceptibility, ISO PMID:22984654
- Itpr1: ISO PMID:8819138
- Mpo: ISO from CTD PMID:15023809; ISO from ClinVar PMID:25741868
- Klk6: ISO PMID:12074831; ISO PMID:12480753
- Ppp2r2b: ISO PMID:21029765
- Adipoq: ISO PMID:20727007; ISO PMID:22213409
- Arc: ISO from CTD PMID:18503570
- Nfe2l2: ISO PMID:23771816 | onset, ISO PMID:20064547 | treatment, IEP PMID:22913737; ISO PMID:19805328
- Esr1: ISO PMID:10558867; ISO from CTD PMID:17192785
- Apoc1: ISO PMID:11825674; ISO from CTD PMID:29107063
- Camk2a: ISO PMID:15621017
- Mt3: ISO PMID:10595827; ISO PMID:1464312; ISO PMID:16444595; 1 more
- Hsp90aa1: ISO PMID:23948885
- Nudt1: ISO PMID:21538080
- Adam9: IEP PMID:24792732
- Syp: IEP PMID:20847448; ISO PMID:20847448
- Aif1: ISO PMID:16340083; ISO PMID:19084047
- Bace1: ISO PMID:12824768; ISO from CTD PMID:16407166 | susceptibility, ISO PMID:12824768 | treatment, IEP PMID:28763060; ISO PMID:29038004
- Pawr: ISO PMID:9701251
- Tomm40: ISO from CTD PMID:27023435
- Gss: ISO PMID:15693022
- Atp5f1d: ISO PMID:28474567
- Bche: ISO PMID:22012848; ISO from CTD PMID:23022600 | severity, ISO PMID:16973370
- Mfn1: ISO PMID:19605646
- C3: ISO PMID:22300950
- Il3: ISO PMID:17934472; ISO PMID:18769539
- Selp: severity, ISO PMID:21484243
- Mmp2: ISO PMID:21875409
- Mapt: IDA PMID:29126976; ISO from ClinVar PMID:10514099; ISO PMID:11520987; 3 more | onset, ISO PMID:18587238; ISO PMID:23116876 | treatment, IDA PMID:27060945; IDA PMID:28342971; ISO PMID:19252918
- Gsk3a: treatment, ISO PMID:18410522; ISO PMID:22623685
- Tmed10: ISO PMID:18652896
- Ucp1: ISO PMID:24498895
- Ncam1: IEP PMID:31028587
- Ttr: ISO PMID:16552785
- C5ar1: ISO PMID:12759460
- Jak2: treatment, ISO PMID:18813209
- Hfe (homeostatic iron regulator): ISO from CTD PMID:15060098; ISO PMID:15060098
- Gstp1: ISO PMID:23211594; ISO PMID:24584466 | onset, ISO PMID:17911365 | susceptibility, ISO PMID:15805147
- Ctsd: ISO PMID:11304834
- Slc25a4: ISO PMID:21958963
- Atp5po: ISO PMID:30266287 | treatment, ISO PMID:30266287
- Reln (reelin): ISO PMID:12645087; ISO PMID:20025970; ISO from CTD PMID:20610758
- Fgf1: ISO PMID:20079650
- Glul: ISO PMID:12160938; ISO PMID:1361232
- Cd40lg: ISO PMID:11755016
- Clu (clusterin): ISO from CTD PMID:19734902; ISO PMID:9560017
- Grin2b: ISO PMID:18983893; ISO PMID:24156266; ISO PMID:24292895
- Akr7a2: ISO PMID:11597610
- Cacna1c: ISO PMID:23403102
- Tp53: ISO PMID:17581637
- Htra2: ISO PMID:21163861
- Kl: treatment, ISO PMID:23973442
- Cd40: ISO PMID:21414686
- Htr6 (5-hydroxytryptamine receptor 6): susceptibility, ISO PMID:10624811
- Lrpap1: onset, ISO PMID:11425005
- Il6st: ISO PMID:10095017
- Fyn: ISO PMID:14999081; ISO PMID:15708437
- Aifm1: ISO PMID:22536549; ISO PMID:24915960
- Ppara: ISO PMID:12938026
- Aph1a (aph-1A gamma-secretase subunit): treatment, ISO PMID:29926633
- Bdnf: IMP PMID:20646587; ISO PMID:12654514; ISO from GAD PMID:15118671; 2 more | onset, ISO PMID:18780967 | treatment, IEP PMID:24877042; IEP PMID:33352241; ISO PMID:30776009
- Apbb2: onset, ISO PMID:15714520
- Pcdh11x (protocadherin 11 X-linked): ISO from CTD PMID:19136949; ISO from ClinVar PMID:29476165
- Hsd17b3: ISO PMID:18180323
- Abcb1a: ISO PMID:25991605
- Aoc3: severity, ISO PMID:17393059
- Chrna4: ISO PMID:15465084
- Mir124-3: ISO from CTD PMID:28867212
- Vsnl1: ISO from CTD PMID:25806004
- Wwox: ISO from CTD PMID:30820047
- Lep: ISO from CTD PMID:20157255; ISO PMID:9755363 | treatment, IDA PMID:25296496
- Prnp: ISO from ClinVar PMID:10581230; ISO from CTD PMID:17192785
- Hmgb1: ISO PMID:23905994
- Pon1: ISO PMID:16319130
- Ngf: IEP PMID:21368378
- Maob: ISO PMID:1627256; ISO from CTD PMID:21075085
- Casp6: ISO PMID:12633148
- Nectin2: ISO PMID:22159054; ISO from CTD PMID:29107063
- Gstt1: onset, ISO PMID:17911365 | susceptibility, ISO PMID:10215103
- Bcl2l2 (Bcl2-like 2): ISO PMID:15147516 | treatment, IEP PMID:20460763
- Cox7c: ISO PMID:28474567
- Ptgs2: IMP PMID:21701788; ISO PMID:8892355; ISO PMID:9740394
- Cast: ISO PMID:19020018; ISO PMID:20595388
- Mapk10: ISO PMID:11208906
- Kcnc4: ISO PMID:15485486; ISO PMID:21912965
- Dlg4 (discs large MAGUK scaffold protein 4): ISO PMID:24156266
- Slc30a6: ISO from CTD PMID:16580781
- Becn1: ISO PMID:18497889; ISO PMID:20863706
- RT1-Db1: ISO PMID:21473952
- Drd2: ISO PMID:11087905
- Csf1r: ISO from ClinVar PMID:30279455
- Pcsk1n: ISO PMID:14746899
- Ins2 (insulin 2): IEP PMID:17448147; ISO from CTD PMID:15750215
- Sod2 (superoxide dismutase 2): ISO PMID:16369462; ISO from CTD PMID:19374891
- Cib1: IEP PMID:15885068
- Plau: ISO from CTD; ISO PMID:18076107; ISO PMID:21790972; 2 more
- Nrg1: IDA PMID:27558862; ISO PMID:12528817; ISO PMID:29914798 | disease progression, ISO PMID:29295823
- Mir212 (microRNA 212): ISO PMID:23585551
- Cav1: ISS from MouseDO
- Abi3: ISO from CTD PMID:28714976
- Cdc42: ISO PMID:10817927
- Bax: IEP PMID:16265626; IEP PMID:17639989; ISO from CTD PMID:18077176; 1 more | treatment, IEP PMID:21585051; IEP PMID:29587274; IEP PMID:29777699
- Il4: ISO PMID:20213229
- Hdac2: ISO PMID:22388814
- Bad: ISO PMID:9507158 | treatment, ISO PMID:15339646
- Bak1: ISO PMID:9507158
- Dbn1: ISO PMID:17912741; ISO PMID:8838578 | disease progression, ISO PMID:18338803
- A2m: ISO PMID:12966032; ISO PMID:14675603; ISO from CTD PMID:15023809; 1 more | onset, ISO PMID:12133586
- Timp2: ISO PMID:12614934
- Slc18a3: ISO PMID:21333939
- Abat: ISO PMID:1627256
- Prkcb: ISO PMID:8534418
- Fgfr1: ISO PMID:9748519
- Ncstn: ISO from CTD PMID:17192785; ISO PMID:19394408; ISO PMID:19840113; 2 more | onset, ISO PMID:11992262
- Eef2: ISO PMID:1331687
- Epha1: ISO from CTD PMID:21460840
- Egfr (epidermal growth factor receptor): treatment, ISO PMID:23019586
- Ndufa5: ISO PMID:19760337
- Serpine2: ISO PMID:2813392
- Ccdc6 (coiled-coil domain containing 6): ISO from CTD PMID:33589840
- Grin1: ISO PMID:24156266
- Htr2a: treatment, IDA PMID:26889223
- Sell: severity, ISO PMID:21484243
- Ctnnb1: ISO PMID:11226152; ISO PMID:15781969 | treatment, IEP PMID:12610652
- Tfam: ISO from CTD PMID:17192785; ISO PMID:21799244 | susceptibility, ISO PMID:17537576
- Nos2: IDA PMID:21163295; ISO PMID:12384247; ISO PMID:16908860
- Casp1: ISO PMID:12633148
- Uqcrc1: ISO PMID:11130185; ISO PMID:26943237
- Nos1: ISO PMID:10964481; ISO PMID:12384247; ISO PMID:17418914 | susceptibility, ISO PMID:21098972
- Hsf1: IEP PMID:23665061; ISO PMID:24849358
- Ang: severity, ISO PMID:22449478
- Slc8a3 (solute carrier family 8 member A3): ISO PMID:21382638
- Runx1: ISO PMID:20946940
- Cd33: ISO from CTD PMID:21460840
- Ndufb3: ISO PMID:28474567
- Sirt3: ISO PMID:23139766
- Aldh2: onset, ISO PMID:15126281
- Cebpb: ISO PMID:12391607 | treatment, ISO PMID:23911420
- Vegfa: ISO from CTD PMID:15732116; ISO PMID:15732116
- Mapk8: disease progression, ISO PMID:11208906
- Hnrnpa2b1: ISO PMID:22628224
- Igf1r: IMP PMID:16274856; ISO from CTD PMID:15750215; ISO PMID:18479783; 2 more | severity, ISO PMID:16274856; ISO PMID:18479783 | treatment, IEP PMID:23562514
- Grk5: ISO PMID:18522748
- F2: ISO from CTD PMID:8333868
- Stat3: ISO PMID:18813209
- Ass1: ISO PMID:11556547
- Tnfrsf1a: ISO PMID:17724122; ISO PMID:20110607; ISO PMID:21978728
- Mcm2: ISO PMID:17070803; ISO PMID:19946466
- Drd3: ISO PMID:17182012
- Sod1: IEP PMID:20027333; ISO PMID:22072713
- Gsto1: onset, ISO PMID:14570706 | susceptibility, ISO PMID:20818931
- Sorl1: ISO PMID:15313836
- Egr1: ISO PMID:21489990 | treatment, ISO PMID:21969301; ISO PMID:23642031
- Apbb1: ISO PMID:10723070 | susceptibility, ISO PMID:12727304; ISO PMID:9799084
- Cyp46a1: ISO PMID:12232784; ISO from CTD PMID:19286353
- Brip1: ISO PMID:25391381
- Adnp: ISO PMID:17720885; ISO PMID:18199809
- Ikbkb: treatment, IEP PMID:24380241
- Bptf: ISO PMID:9792236
- Ercc3: ISO PMID:9714461
- Psen2: ISO PMID:10976645; ISO from ClinVar PMID:11723295; ISO from CTD PMID:12925374; 1 more | severity, ISO PMID:10976645
- Il10: susceptibility, ISO PMID:14746878 | treatment, ISO PMID:21803105
- Crp: ISO PMID:22202667
- Anxa5: ISO PMID:20648654
- Mme (membrane metallo-endopeptidase): ISO PMID:12074840; ISO PMID:15860464; ISO PMID:17928142; 4 more | onset, ISO PMID:28294061 | severity, ISO PMID:19606063 | treatment, IEP PMID:20141738; ISO PMID:25416980
- Inpp5d: ISO from CTD PMID:30320580
- Tnfrsf1b: ISO PMID:20110607; ISO PMID:21978728
- mt-Nd1 (NADH dehydrogenase 1, mitochondrial): ISO PMID:15075441; ISO from ClinVar PMID:15972314
- Kcnma1: onset, ISO PMID:21480501
- Lrp1b: onset, ISO PMID:23150673
- Clock: susceptibility, ISO PMID:23357097; ISO PMID:23781009; ISO PMID:23912676
- Cebpa: ISO PMID:14769913; ISO PMID:21492414
- Htr1a (5-hydroxytryptamine receptor 1A): ISO PMID:20508993

Shown not to apply (26):
- A2m : no association, ISO PMID:10319853; ISO PMID:10936700; ISO PMID:12966032
- Apbb1 : no association, ISO PMID:11099823
- Apoa4 : no association, ISO PMID:10559562
- Apoe : no association, ISO PMID:18057979
- Bdnf : no association, ISO PMID:16565926; ISO PMID:16627933
- Grin2b : no association, ISO PMID:18303265; ISO PMID:18983893; ISO PMID:24292895
- Gsto1 : no association, ISO PMID:15917099
- Gsto2 : no association, ISO PMID:15917099
- Il1a : no association, ISO PMID:19158434
- Il1b : no association, ISO PMID:18830724; ISO PMID:20413850
- Il6r : no association, ISO PMID:20197062
- Ldlr : no association, ISO PMID:16378661; ISO PMID:16741934
- Lipc : no association, ISO PMID:17175070
- Lpl : no association, ISO PMID:12133567; ISO PMID:27897113
- Lrp8 : no association, ISO PMID:20208369
- Mapt : no association, ISO PMID:19308965
- Mme : no association, ISO PMID:11849775; ISO PMID:12527400; ISO PMID:17928142; 2 more
- mt-Nd2 : no association, ISO PMID:1352971
- Ncstn : no association, ISO PMID:11992262; ISO PMID:14642438; ISO PMID:15157994; 1 more
- Ngfr : no association, ISO PMID:22236693
- Nos1 : no association, ISO PMID:17418914
- Plau : no association, ISO PMID:19889475
- Ppara : no association, ISO PMID:17850927
- Pparg : no association, ISO PMID:18573313
- Tnf : no association, ISO PMID:15468911; ISO PMID:18834925
- Tnfrsf1a : no association, ISO PMID:17267158

Further genes annotated to more specific terms (2):
- Kif5c (kinesin family member 5C)
- Sorcs1 (sortilin-related VPS10 domain containing receptor 1)

Disease: Alzheimer's disease
A tauopathy that is characterized by memory lapses, confusion, emotional instability and progressive loss of mental ability and results in progressive memory loss, impaired thinking, disorientation, and changes in personality and mood starting and leads in advanced cases to a profound decline in cognitive and physical functioning and is marked histologically by the degeneration of brain neurons especially in the cerebral cortex and by the presence of neurofibrillary tangles and plaques containing beta-amyloid.
Identifier: DOID:10652
Synonyms: acute confusional senile dementia; AD; Alzheimer dementia (AD); Alzheimer disease; Alzheimer Sclerosis; Alzheimers dementia
Parent terms: is a dementia; is a tauopathy
Child terms with annotated genes: Alzheimer's disease 1 (6); Alzheimer's disease 2 (1); Alzheimer's disease 6 (1); Alzheimer's disease 4 (2); Alzheimer's disease 3 (3); Alzheimer's disease 17 (1); Alzheimer's disease 18 (1); Alzheimer's disease 9 (2); Presenile and Senile Dementia (6)
